GO term: asparaginyl-tRNA aminoacylation
Species: Candidozyma auris
Database: Gene Ontology annotations
Description: The process of coupling asparagine to asparaginyl-tRNA, catalyzed by asparaginyl-tRNA synthetase. The asparaginyl-tRNA synthetase is a class-II synthetase. The activated amino acid is transferred to the 3'-OH group of an asparagine-accetping tRNA.
Identifier: GO:0006421
Parent terms: is a tRNA aminoacylation for protein translation
Aspect: biological process
Evidence codes: IEA electronic annotation

Genes annotated directly (2):
- CJI97_002304: acts upstream of or within, IEA
- CJI97_002307: acts upstream of or within, IEA
